# positive regulation of fibroblast proliferation

Organism: Macaca mulatta
Source: Gene Ontology annotations
Aspect: biological process
Evidence codes: IEA electronic annotation; ISS sequence or structural similarity

Any process that activates or increases the frequency, rate or extent of multiplication or reproduction of fibroblast cells.

Genes annotated directly (2):
- GAS6 (growth arrest specific 6): involved in, ISS
- MYC (MYC proto-oncogene, bHLH transcription factor): involved in, IEA; ISS

Genes annotated directly: involved in, IEA (18):
- CD74 (CD74 molecule)
- PLA2G1B (phospholipase A2 group IB)
- E2F1 (E2F transcription factor 1)
- PDGFA (platelet derived growth factor subunit A)
- COMMD3 (COMM domain containing 3)
- FN1 (fibronectin 1)
- WNT2 (Wnt family member 2)
- PDGFRA (platelet derived growth factor receptor alpha)
- CDK6 (cyclin dependent kinase 6)
- CDKN1A (cyclin dependent kinase inhibitor 1A)
- WNT1 (Wnt family member 1)
- WNT5A (Wnt family member 5A)
- EREG (epiregulin)
- IGF1 (insulin like growth factor 1)
- PDGFB (platelet derived growth factor subunit B)
- PML (PML nuclear body scaffold)
- CDK4 (cyclin dependent kinase 4)
- DHX9 (DExH-box helicase 9)

Identifier: GO:0048146
Synonyms: up regulation of fibroblast proliferation; up-regulation of fibroblast proliferation; upregulation of fibroblast proliferation
Parent terms: is a positive regulation of cell population proliferation; is a regulation of fibroblast proliferation
Regulates: positively regulates fibroblast proliferation
